# Acute Q fever

Organism: Homo sapiens
Source: DisGeNET, curated associations
Class: Disease or Syndrome

Associated genes (5):
- DHCR24 (24-dehydrocholesterol reductase): score 0.30; CTD; 1 papers
- HMGCR (3-hydroxy-3-methylglutaryl-CoA reductase): score 0.30; CTD; 1 papers
- LDLR (low density lipoprotein receptor): score 0.30; CTD; 1 papers
- LSS (lanosterol synthase): score 0.30; CTD; 1 papers
- FLOT1 (flotillin 1): score 0.30; CTD; 1 papers

UMLS: C0519066
